GO term: regulation of actin nucleation
Species: Canis lupus familiaris
Database: Gene Ontology annotations
Description: Any process that modulates the frequency, rate or extent of actin nucleation, the initial step in the formation of an actin filament in which actin monomers combine to form a new filament.
Identifier: GO:0051125
Parent terms: is a regulation of actin filament organization
Regulates: regulates actin nucleation
Child terms with annotated genes: regulation of Arp2/3 complex-mediated actin nucleation (16); negative regulation of actin nucleation (6); positive regulation of actin nucleation (6)
Aspect: biological process
Evidence codes: IBA biological aspect of ancestor; IEA electronic annotation

Genes annotated directly (2):
- VIL1 (villin 1): involved in, IEA
- WASHC5 (WASH complex subunit 5): involved in, IBA; IEA

Further genes annotated to more specific terms (19):
AP1AR, ARFIP1, ARFIP2, ARPIN, CARMIL1, CARMIL2, CARMIL3, CORO1A, DNAI3, FCHSD2, GMFB, GMFG, HIP1R, NCKAP1, PICK1, WASF1, WASF2, WASF3, WHAMM
